# sperm

Organism: Caenorhabditis elegans
Source: Alliance of Genome Resources curated wild-type expression

Male haploid germ cell.

Genes expressed here (109):
- inx-21 (Innexin): (Nematoda Life Stage, immunohistochemistry) PMID:25195067
- msp-29: (Nematoda Life Stage, immunohistochemistry) PMID:15975936
- msp-76 (Major sperm protein 10/36/56/76): (Nematoda Life Stage, immunohistochemistry) PMID:15975936
- mog-7 (GCF C-terminal domain-containing protein): (Nematoda Life Stage, expression assay) PMID:34663906
- set-6 (Histone-lysine N-methyltransferase set-6): (Nematoda Life Stage, in situ reporter) PMID:27294288
- hsp-16.2 (Heat shock protein hsp-16.2;SHSP domain-containing protein): (Nematoda Life Stage, immunohistochemistry) PMID:11001875
- msp-49 (Major sperm protein 49): (Nematoda Life Stage, immunohistochemistry) PMID:15975936
- hmg-6 (HMG box domain-containing protein): (adult hermaphrodite Ce, in situ reporter) PMID:22901814
- his-70 (Histone H3.3-like type 1): (Nematoda Life Stage, expression assay) PMID:29636369
- frk-1 (Fer-related kinase 1): (Nematoda Life Stage, immunohistochemistry) PMID:15958510
- smz-2 (PDZ domain-containing protein): (Nematoda Life Stage, immunohistochemistry) PMID:16943775
- dmd-9 (DM domain-containing protein): (Nematoda Life Stage, expression assay) PMID:36454093
- msp-79 (Major sperm protein 77/79): (Nematoda Life Stage, immunohistochemistry) PMID:15975936
- gsk-3 (Glycogen synthase kinase-3): (Nematoda Life Stage, expression assay) PMID:29348144
- tsp-14 (Tetraspanin-14): (Nematoda Life Stage, expression assay) PMID:31988138; (Nematoda Life Stage, in situ reporter) PMID:35089916
- gfi-3 (Protein gfi-3): (Nematoda Life Stage, in situ reporter) PMID:20944012
- inx-8 (Innexin-8): (Nematoda Life Stage, immunohistochemistry) PMID:25195067
- msp-19 (Major sperm protein 19/31/40/45/50/51/53/59/61/65/81/113/142): (Nematoda Life Stage, immunohistochemistry) PMID:15975936
- msp-72: (Nematoda Life Stage, immunohistochemistry) PMID:15975936
- msp-142 (Major sperm protein 19/31/40/45/50/51/53/59/61/65/81/113/142): (Nematoda Life Stage, immunohistochemistry) PMID:15975936
- set-2 (Histone-lysine N-methyltransferase set-2): (Nematoda Life Stage, in situ reporter) PMID:27294288
- sas-4 (Spindle assembly abnormal protein 4): (Nematoda Life Stage, immunohistochemistry) PMID:12600319
- cylc-2 (Lipoprotein): (Nematoda Life Stage, expression assay) PMID:33029584
- inx-14 (Innexin-14): (Nematoda Life Stage, immunohistochemistry) PMID:25195067
- spe-38 (uncharacterized protein): (Nematoda Life Stage, immunohistochemistry) PMID:15930110
- msp-41: (Nematoda Life Stage, immunohistochemistry) PMID:15975936
- rmd-6 (Regulator of microtubule dynamics protein 1): (Nematoda Life Stage, immunohistochemistry) PMID:40838123
- spe-42 (Dendritic cell-specific transmembrane protein-like domain-containing protein): (Nematoda Life Stage, northern) PMID:16120437
- spe-49 (Dendritic cell-specific transmembrane protein-like domain-containing protein): (Nematoda Life Stage, RT-PCR) PMID:29693775
- msp-31 (Major sperm protein 19/31/40/45/50/51/53/59/61/65/81/113/142): (Nematoda Life Stage, immunohistochemistry) PMID:15975936
- unc-71 (Disintegrin and metalloproteinase domain-containing protein unc-71): (Nematoda Life Stage, immunohistochemistry) PMID:8970152
- gsp-3 (Serine/threonine-protein phosphatase PP1-gamma): (Nematoda Life Stage, immunohistochemistry) PMID:27729423; (Nematoda Life Stage, immunohistochemistry) PMID:22042574; 1 more
- msp-81 (Major Sperm Protein): (Nematoda Life Stage, immunohistochemistry) PMID:15975936
- inx-22 (Innexin): (Nematoda Life Stage, immunohistochemistry) PMID:25195067
- spe-27 (Spermatocyte protein spe-27): (Nematoda Life Stage, northern) PMID:8722776
- msp-71 (pseudo): (Nematoda Life Stage, immunohistochemistry) PMID:15975936
- msp-63 (Major sperm protein 63): (Nematoda Life Stage, immunohistochemistry) PMID:15975936
- his-58 (putative histone H2B 4): (Nematoda Life Stage, in situ reporter) PMID:32550502
- egrh-1 (Early growth response factor homolog 1): (Nematoda Life Stage, immunohistochemistry) PMID:20736289
- hrde-2 (Protein hrde-2): (newly molted young adult hermaphrodite Ce, expression assay) PMID:32348780
- msp-33 (Major sperm protein 33): (Nematoda Life Stage, immunohistochemistry) PMID:15975936
- msp-52 (pseudo): (Nematoda Life Stage, immunohistochemistry) PMID:15975936
- spe-6 (Serine/threonine-protein kinase spe-6): (Nematoda Life Stage, immunohistochemistry) PMID:12019230
- cyk-4 (Rac GTPase-activating protein 1): (Nematoda Life Stage, immunohistochemistry) PMID:16873611
- msp-38 (Major sperm protein 38): (Nematoda Life Stage, immunohistochemistry) PMID:15975936
- csr-1 (Piwi domain-containing protein): (Nematoda Life Stage, immunohistochemistry) PMID:24360276
- F53G12.8 (uncharacterized protein): (Nematoda Life Stage, RT-PCR) PMID:25022984
- msp-64 (Major sperm protein 19/31/40/45/50/51/53/59/61/65/81/113/142): (Nematoda Life Stage, immunohistochemistry) PMID:15975936
- msp-51 (Major sperm protein 19/31/40/45/50/51/53/59/61/65/81/113/142): (Nematoda Life Stage, immunohistochemistry) PMID:15975936
- msp-77 (Major sperm protein 77/79): (Nematoda Life Stage, immunohistochemistry) PMID:15975936
- rmd-3 (Regulator of microtubule dynamics protein 1): (Nematoda Life Stage, immunohistochemistry) PMID:40838123
- msp-10 (Major sperm protein 10/36/56/76): (Nematoda Life Stage, immunohistochemistry) PMID:15975936
- msp-74 (MSP domain-containing protein): (Nematoda Life Stage, immunohistochemistry) PMID:15975936
- cdc-25.1 (M-phase inducer phosphatase cdc-25.1): (Nematoda Life Stage, immunohistochemistry) PMID:9918692
- msp-57 (Major sperm protein 55/57): (Nematoda Life Stage, immunohistochemistry) PMID:15975936
- pezo-1 (Piezo-type mechanosensitive ion channel component 1): (all stages Ce, expression assay) PMID:32490809
- snf-10 (Transporter): (Nematoda Life Stage, in situ reporter) PMID:24929237
- unc-59 (Septin): (Nematoda Life Stage, expression assay) PMID:32550451
- msp-60: (Nematoda Life Stage, immunohistochemistry) PMID:15975936
- gskl-1 (Protein kinase domain-containing protein;Putative serine/threonine-protein kinase gskl-1): (Nematoda Life Stage, expression assay) PMID:35635101
- gskl-2 (Protein kinase domain-containing protein): (Nematoda Life Stage, expression assay) PMID:35635101
- msp-152 (Major sperm protein 152): (Nematoda Life Stage, immunohistochemistry) PMID:15975936
- inx-9 (Innexin): (Nematoda Life Stage, immunohistochemistry) PMID:25195067
- hsp-12.6 (SHSP domain-containing protein): (Nematoda Life Stage, immunohistochemistry) PMID:11001875
- msp-40 (Major sperm protein 19/31/40/45/50/51/53/59/61/65/81/113/142): (Nematoda Life Stage, immunohistochemistry) PMID:15975936
- klp-17 (Kinesin motor domain-containing protein): (Nematoda Life Stage, expression assay) PMID:29348144
- htas-1 (Histone H2A): (Nematoda Life Stage, immunohistochemistry) PMID:16943775; (Nematoda Life Stage, in situ reporter) PMID:32550502
- shn-1 (Protein shank): (Nematoda Life Stage, immunohistochemistry) PMID:15013747
- spe-5 (V-type proton ATPase subunit B 2): (Nematoda Life Stage, immunohistochemistry) PMID:22446317; (Nematoda Life Stage, RT-PCR) PMID:22446317
- spe-36 (EGF-like calcium-binding domain-containing protein): (Nematoda Life Stage, expression assay) PMID:37453426
- msp-45 (Major sperm protein 19/31/40/45/50/51/53/59/61/65/81/113/142): (Nematoda Life Stage, immunohistochemistry) PMID:15975936
- gnrr-1 (G-protein coupled receptors family 1 profile domain-containing protein): (Nematoda Life Stage, immunohistochemistry) PMID:17134503
- msp-50 (Major sperm protein 19/31/40/45/50/51/53/59/61/65/81/113/142): (Nematoda Life Stage, immunohistochemistry) PMID:15975936
- msp-46: (Nematoda Life Stage, immunohistochemistry) PMID:15975936
- spe-41 (Transient receptor ion channel domain-containing protein): (Nematoda Life Stage, immunohistochemistry) PMID:22425620; (Nematoda Life Stage, immunohistochemistry) PMID:12914694; 1 more
- msp-58 (MSP domain-containing protein): (Nematoda Life Stage, immunohistochemistry) PMID:15975936
- msp-47: (Nematoda Life Stage, immunohistochemistry) PMID:15975936
- spch-3 (SPerm CHromatin enriched): (Nematoda Life Stage, immunohistochemistry) PMID:16943775
- egl-5 (Homeobox protein egl-5): (Nematoda Life Stage, immunohistochemistry) PMID:10049576
- ets-4 (Transcription factor ets-4): (Nematoda Life Stage, in situ reporter) PMID:27294288
- msp-55 (Major sperm protein 55/57): (Nematoda Life Stage, immunohistochemistry) PMID:15975936
- msp-3 (Major sperm protein 3): (Nematoda Life Stage, immunohistochemistry) PMID:27257608; (Nematoda Life Stage, immunohistochemistry) PMID:15975936
- smz-1 (PDZ domain-containing protein): (Nematoda Life Stage, immunohistochemistry) PMID:16943775
- msp-36 (Major sperm protein 10/36/56/76): (Nematoda Life Stage, immunohistochemistry) PMID:15975936
- gsp-4 (Serine/threonine-protein phosphatase PP1-delta): (Nematoda Life Stage, immunohistochemistry) PMID:16943775; (Nematoda Life Stage, immunohistochemistry) PMID:22042574; 1 more
- mcm-4 (DNA replication licensing factor mcm-4): (Nematoda Life Stage, immunohistochemistry) PMID:21146520
- spe-9 (Sperm transmembrane protein 9): (Nematoda Life Stage, immunohistochemistry) PMID:15282160; (Nematoda Life Stage, expression assay) PMID:28662030
- msp-54: (Nematoda Life Stage, immunohistochemistry) PMID:15975936
- spe-44 (Transcription regulator spe-44): (Nematoda Life Stage, RNA in situ) PMID:22570621; (Nematoda Life Stage, RT-PCR) PMID:22570621
- puf-8 (PUM-HD domain-containing protein): (Nematoda Life Stage, in situ reporter) PMID:12546787
- sas-1 (C2 domain-containing protein): (Nematoda Life Stage, immunohistochemistry) PMID:25412110
- kvs-1 (BTB domain-containing protein): (Nematoda Life Stage, in situ reporter) PMID:12533541
- msp-113 (Major sperm protein 19/31/40/45/50/51/53/59/61/65/81/113/142): (Nematoda Life Stage, immunohistochemistry) PMID:15975936
- msp-65 (Major sperm protein 19/31/40/45/50/51/53/59/61/65/81/113/142): (Nematoda Life Stage, immunohistochemistry) PMID:15975936
- spe-8 (Spermatocyte protein spe-8): (Nematoda Life Stage, RT-PCR) PMID:25022984; (Nematoda Life Stage, in situ reporter) PMID:25022984
- msp-42 (pseudo): (Nematoda Life Stage, immunohistochemistry) PMID:15975936
- such-1 (Suppressor of spindle checkpoint defect 1): (Nematoda Life Stage, in situ reporter) PMID:20944012
- spch-2 (SPerm CHromatin enriched): (Nematoda Life Stage, immunohistochemistry) PMID:16943775
- msp-37 (pseudo): (Nematoda Life Stage, immunohistochemistry) PMID:15975936
- spe-46 (uncharacterized protein): (Nematoda Life Stage, RT-PCR) PMID:23483899; (Nematoda Life Stage, in situ reporter) PMID:23483899
- msp-59 (Major sperm protein 19/31/40/45/50/51/53/59/61/65/81/113/142): (Nematoda Life Stage, immunohistochemistry) PMID:15975936
- nsph-2 (Nematode Specific Peptide family): (Nematoda Life Stage, immunohistochemistry) PMID:34316545
- msp-78 (Major sperm protein 78): (Nematoda Life Stage, immunohistochemistry) PMID:15975936
- msp-56 (Major sperm protein 10/36/56/76): (Nematoda Life Stage, immunohistochemistry) PMID:15975936
- crt-1 (Calreticulin): (Nematoda Life Stage, immunohistochemistry) PMID:11553721
- msp-32 (Major sperm protein 32): (Nematoda Life Stage, immunohistochemistry) PMID:15975936
- msp-53 (Major sperm protein 19/31/40/45/50/51/53/59/61/65/81/113/142): (Nematoda Life Stage, immunohistochemistry) PMID:15975936
- air-2 (Aurora/IPL1-related protein kinase 2): (Nematoda Life Stage, immunohistochemistry) PMID:9852156
- spch-1 (SPerm CHromatin enriched): (Nematoda Life Stage, immunohistochemistry) PMID:16943775

Identifier: WBbt:0006798
Parent terms: is a germ cell
